Organism: Drosophila melanogaster
Source: FlyEnrichr library GO Biological Process GeneRIF Predicted zscore
Set type: genes predicted for the term from their co-expression with genes already linked to it

Genes (88):
- amx (almondex)
- Arl1 (ADP ribosylation factor-like 1)
- Arp10 (Actin-related protein 10)
- ATP6AP2 (ATPase H+ transporting accessory protein 2)
- BEAF-32 (Boundary element-associated factor of 32kD)
- beta4GalNAcTB (beta1,4-N-acetylgalactosaminyltransferase B)
- boca (boca)
- Ccdc56 (Coiled-coil domain containing 56)
- CD98hc (CD98 heavy chain)
- Cdk5 (Cyclin-dependent kinase 5)
- CG5961 (uncharacterized protein)
- cN-IIIB (cytosolic 5'-nucleotidase IIIB)
- cni (cornichon)
- DCTN2-p50 (Dynactin 2, p50 subunit)
- DENR (Density regulated protein)
- dj-1beta (dj-1beta)
- dUTPase (Deoxyuridine triphosphatase)
- e(r) (enhancer of rudimentary)
- eca (eclair)
- Efr (ER GDP-fucose transporter)
- elgi (early girl)
- fh (frataxin)
- Fic (Fic domain-containing protein)
- Fsn (F-box synaptic protein)
- GABPI (beta4GalNAcTB pilot)
- GILT3 (Gamma-interferon-inducible lysosomal thiol reductase 3)
- Gos28 (Golgi SNARE, 28 kDa)
- Gpat4 (Glycerol-3-phosphate acyltransferase 4)
- grau (grauzone)
- GstO2 (Glutathione S transferase O2)
- gus (gustavus)
- Icmt (Isoprenylcysteine carboxyl methyltransferase)
- kri (krishah)
- loj (logjam)
- mad2 (mad2)
- mago (mago nashi)
- MED22 (Mediator complex subunit 22)
- meigo (medial glomeruli)
- Mesh1 (Metazoan SpoT homolog-1)
- Mocs2B (Molybdenum cofactor synthesis 2B)
- mRpL34 (mitochondrial ribosomal protein L34)
- mTerf3 (mitochondrial transcription termination factor 3)
- mTTF (mitochondrial transcription termination factor)
- nac (neuronally altered carbohydrate)
- Nedd8 (Nedd8 ubiquitin like modifier)
- nes (nessy)
- Nf-YB (Nuclear factor Y-box B)
- Nxt1 (NTF2-related export protein 1)
- p38a (p38a MAP kinase)
- p38b (p38b MAP kinase)
- Papst2 (PAPS transporter 2)
- parvin (parvin)
- Pfdn2 (Prefoldin 2)
- Pgam5 (Phosphoglycerate mutase 5)
- pim (pimples)
- Pmi (Pmi)
- pn (prune)
- Prx3 (Peroxiredoxin 3)
- Psf1 (Partner of Sld Five 1)
- Psf2 (Partner of Sld Five 2)
- r2d2 (r2d2)
- Rab4 (Rab4)
- Rheb (Ras homolog enriched in brain)
- RNaseX25 (Ribonuclease X25)
- robl (roadblock)
- san (separation anxiety)
- schlank (schlank)
- scu (scully)
- SelG (Selenoprotein G)
- Sgt1 (suppressor-of-G2-allele-of-skp1)
- SkpA (SKP1-related A)
- SmD1 (Small ribonucleoprotein particle protein SmD1)
- Snap29 (Synaptosomal-associated protein 29kDa)
- Sod1 (Superoxide dismutase 1)
- stck (steamer duck)
- strat (stratum)
- Syx13 (Syntaxin 13)
- Taf10 (TBP-associated factor 10)
- TFAM (mitochondrial transcription factor A)
- Tmem18 (Transmembrane protein 18)
- Torsin (torsin)
- tsr (twinstar)
- Uba3 (Ubiquitin-like activating enzyme 3)
- Vps2 (Vacuolar protein sorting 2)
- Wdr82 (WD repeat domain 82)
- wol (wollknaeuel)
- Wwox (WW domain containing oxidoreductase)
- Yeti (yeti)

Gene list: glycogen metabolic process (GO:0005977)
